Organism: Homo sapiens
Source: ChEA3 tissue library, pancreas
Content: genes co-expressed with the factor in samples of this tissue

Co-expressed genes (300):
HELZ, TET2, USF3, KMT2C, DENND4A, RICTOR, PRR14L, ATXN7, TRIM33, INO80D, PHF3, MBD5, ARID2, PHC3, XRN1, JMJD1C, HIVEP1, EP300, SETD2, PHF21A, REV3L, PCM1, ASH1L, SOX5, ANKRD17,
MAML3, NUTM2HP, POU2F1, NHLRC2, COX6CP13, AAK1, TENM1, MTND5P14, GPATCH2L, BACH2, RP11-834C11.7, UBN2, SUMO2P14, MASP2, PBOV1, RP11-382B18.5, RP11-274B21.1, NPM1P30, TPM3P1, TIGIT, TSTD2, GATAD2B, HADHAP1, EMSY, RPL12P20,
RP11-20I6.1, MTRNR2L8, ZNF292, CNOT4, ZNF655, MTND1P11, RLIMP1, MTND2P2, BRAF, MAPK6P3, RP11-537I16.2, ALMS1, HNRNPRP1, BRD7P4, RP11-289A15.1, ZNF442, OCLM, MFSD1P1, ZNF462, MTND5P26, DDX18P1, SLC10A5, AC069063.2, RALGAPA1P1, RP11-182I10.1,
PRDM2, AGO2, ZNF407, CTD-2325K12.1, DDX18P5, RPS29P24, VEZF1, RFX7, DAO, GPRIN3, RP11-82O19.2, OLA1P1, ZC3H6, RP5-859I17.3, ELF2, TNRC6B, MTND4P14, LRRTM2, ZNF571, RP11-1113C11.2, MED13, FAM167A, RPL31P20, VPS13A, HSPD1P11,
KAT6A, RP11-573M3.3, VPS13C, BTBD18, AC131056.6, MTRNR2L12, RP11-382A20.1, RPL7P39, WDFY3, PCLO, LHFPL7, PSMD8P1, ST18, HYDIN2, MTND5P2, PDZK1P1, RP11-927P21.12, ZNF101P2, TAC4, DNAJC19P5, SLC24A1, MLLT10, MTCYBP3, LATS1, DSCAM,
USP24, APC, INVS, SH3BP5, PIAS1, ZNF782, ARHGEF12, KCNAB1, RP11-852E15.1, USP34, ASB15, DDX3P1, RP11-393I2.2, CHD2, HMGB3P7, RP11-10L12.2, SMG1P1, CEP68, AC008074.1, RC3H1, SPRED3, AMMECR1LP1, MTND4P34, TAS2R15P, HNRNPA1P68,
FCF1P4, RP11-571F15.2, CSNK1G1, RP5-926E3.1, RP11-359I18.1, MTRNR2L1, KMT2A, RP11-667K14.8, RP11-529H22.1, PTH2R, RFKP1, NEBL, IDI2, CABS1, USP45, FKBP1AP2, AC004893.10, NIPBL, PDS5B, BRWD3, KANSL1, ZNF555, RP11-548H18.2, RNF150, MTCYBP32,
NPAT, KCNJ6, KCNJ13, SENP6, SCN8A, SMG1, DTNA, RLF, PPP2R2B, NCOA1, MTND4LP16, EEF1B2P7, CALM2P2, RP11-639F1.3, NDUFA5P2, ZMYM2, UHRF2P1, GS1-115G20.2, RP11-332O19.2, SPEN, RSL24D1P8, CLIP3, CTD-2339M3.1, GPR75, RP3-425C14.6,
RP11-392A14.9, CBLL1, TAOK1, RP11-384L8.2, SNRPEP9, PIK3C3, OR1D2, NPIPB6, RP5-1163L11.2, H1-7, RP11-713H12.2, RP11-677N16.1, ATP8B5P, YLPM1, SUPT20H, CFAP144P1, GAB1, MAMLD1, MYO16, SLC8A3, KLF7, DNAJC19P1, EBLN2, AIG1P1, MAP4K3,
TJP1, RNF111, RBM26, ETV6, ZNF451, RP11-382D8.3, HIPK2, FOXP1, CACNB2, RAB3B, ELL2, TAS2R63P, SMG1P4, MTRNR2L10, NF1, ABI2, ZNF460, MTCO1P11, MARF1, GPR135, RNF32, AP004289.2, CTD-2560C21.1, USP15, ZNF507,
USP3, RUNX1T1, SETBP1, ACNATP, WAC, RBBP6, AP000687.1, RBM33, SOS1, ZNF644, WDFY2, RP11-17P16.2, MTATP6P11, OR5AU1, PLEKHA1, SLC35F4, RP11-12A20.11, MAP1B, PLAG1, PDE4D, RP11-328C8.2, RP11-759A9.2, CXCR6, CCDC186, DOP1A,
ZNF746, POU6F2, RP11-317B17.4, CTC-493P15.2, RP11-492I2.1, MTCO1P19, SEC24B, BP-21201H5.1, NSD3, HIVEP2, ARFGEF1, AFF1, MMP16, ZBTB37, AKAP6, GDAP2, MTCO2P11, RP11-1023L17.1, AC000362.1, PDK3, ATP6V0A2, ZNF141, HSPA8P19, MTCO3P17, IQCN

Transcription factor: LCOR (ligand dependent nuclear receptor corepressor)
